# ACCCUGU

Organism: Gallus gallus
Source: miEAA, miRBase Seed family mature

microRNAs (3):
gga-miR-10a-5p gga-miR-10b-5p gga-miR-10c-5p
